Set: Early Transit-Amplifying Prostate Epithelial cell:Prostate
Species: Homo sapiens
Database: Enrichr library CellMarker Augmented 2021
Set type: marker genes of a cell type
Resource: http://biocc.hrbmu.edu.cn/CellMarker/

Genes (98):
- SPDEF (SAM pointed domain containing ETS transcription factor)
- KLF5 (KLF transcription factor 5)
- WNT7B (Wnt family member 7B)
- SERINC2 (serine incorporator 2)
- KRT7 (keratin 7)
- FOXA1 (forkhead box A1)
- S100A14 (S100 calcium binding protein A14)
- MSMB (microseminoprotein beta)
- ALDH1A3 (aldehyde dehydrogenase 1 family member A3)
- C19orf33 (chromosome 19 open reading frame 33)
- NHSL3 (NHS like 3)
- KRT15 (keratin 15)
- KRT19 (keratin 19)
- SFN (stratifin)
- GPRC5A (G protein-coupled receptor class C group 5 member A)
- TMEM190 (transmembrane protein 190)
- GJB4 (gap junction protein beta 4)
- ALDH3B2 (aldehyde dehydrogenase 3 family member B2)
- SERPINB5 (serpin family B member 5)
- KRT6A (keratin 6A)
- SPRR3 (small proline rich protein 3)
- TRIM29 (tripartite motif containing 29)
- TFAP2A (transcription factor AP-2 alpha)
- MSLN (mesothelin)
- CXCL17 (C-X-C motif chemokine ligand 17)
- CLDN4 (claudin 4)
- SULT2B1 (sulfotransferase family 2B member 1)
- LAMB3 (laminin subunit beta 3)
- KRT80 (keratin 80)
- LY6D (lymphocyte antigen 6 family member D)
- MISP (mitotic spindle positioning)
- CLDN7 (claudin 7)
- ADGRF4 (adhesion G protein-coupled receptor F4)
- PROM2 (prominin 2)
- NQO1 (NAD(P)H quinone dehydrogenase 1)
- KPNA7 (karyopherin subunit alpha 7)
- PAX9 (paired box 9)
- TACSTD2 (tumor associated calcium signal transducer 2)
- SH2D4A (SH2 domain containing 4A)
- TRIM16 (tripartite motif containing 16)
- PADI1 (peptidyl arginine deiminase 1)
- S100A16 (S100 calcium binding protein A16)
- GJB5 (gap junction protein beta 5)
- RAET1G (retinoic acid early transcript 1G)
- RHOV (ras homolog family member V)
- S100A2 (S100 calcium binding protein A2)
- CLCA2 (chloride channel accessory 2)
- TMEM54 (transmembrane protein 54)
- RAET1L (retinoic acid early transcript 1L)
- SDC1 (syndecan 1)
- MUC1 (mucin 1, cell surface associated)
- FGFBP1 (fibroblast growth factor binding protein 1)
- ARHGEF16 (Rho guanine nucleotide exchange factor 16)
- KRT17 (keratin 17)
- EPN3 (epsin 3)
- PITX1 (paired like homeodomain 1)
- CYSRT1 (cysteine rich tail 1)
- SYT8 (synaptotagmin 8)
- GJB3 (gap junction protein beta 3)
- PRRG2 (proline rich and Gla domain 2)
- KRT16 (keratin 16)
- NECTIN4 (nectin cell adhesion molecule 4)
- LRRC8E (leucine rich repeat containing 8 VRAC subunit E)
- B3GNT3 (UDP-GlcNAc:betaGal beta-1,3-N-acetylglucosaminyltransferase 3)
- TFAP2C (transcription factor AP-2 gamma)
- RHOD (ras homolog family member D)
- SDR16C5 (short chain dehydrogenase/reductase family 16C member 5)
- TMEM184A (transmembrane protein 184A)
- EVPL (envoplakin)
- AGR2 (anterior gradient 2, protein disulphide isomerase family member)
- PHLDA2 (pleckstrin homology like domain family A member 2)
- TSPAN1 (tetraspanin 1)
- RBBP8NL (RBBP8 N-terminal like)
- PRSS22 (serine protease 22)
- ELF3 (E74 like ETS transcription factor 3)
- EHF (ETS homologous factor)
- FXYD3 (FXYD domain containing ion transport regulator 3)
- CCNO (cyclin O)
- PKP3 (plakophilin 3)
- SLC4A11 (solute carrier family 4 member 11)
- GPR87 (G protein-coupled receptor 87)
- KRT4 (keratin 4)
- ALDH3A1 (aldehyde dehydrogenase 3 family member A1)
- VGLL1 (vestigial like family member 1)
- ZG16B (zymogen granule protein 16B)
- MLPH (melanophilin)
- EPS8L1 (EPS8 signaling adaptor L1)
- PLEKHN1 (pleckstrin homology domain containing N1)
- PERP (p53 apoptosis effector related to PMP22)
- RIPK4 (receptor interacting serine/threonine kinase 4)
- KRT13 (keratin 13)
- MUC5AC (mucin 5AC, oligomeric mucus/gel-forming)
- SERPINB3 (serpin family B member 3)
- PSCA (prostate stem cell antigen)
- PTGES (prostaglandin E synthase)
- CEACAM5 (CEA cell adhesion molecule 5)
- ATP2C2 (ATPase secretory pathway Ca2+ transporting 2)
- SCNN1A (sodium channel epithelial 1 subunit alpha)
